SAMD5
Homo sapiens, miEAA, miRTarBase mature

microRNAs (49):
hsa-miR-4695-3p, hsa-miR-6783-3p, hsa-miR-548ay-3p, hsa-miR-211-5p, hsa-miR-4443, hsa-miR-4659b-3p, hsa-miR-6736-3p, hsa-miR-7977, hsa-miR-498-5p, hsa-miR-4738-5p, hsa-miR-4659a-3p, hsa-miR-145-5p, hsa-miR-548t-3p, hsa-miR-548aa, hsa-miR-548at-3p, hsa-miR-1306-5p, hsa-miR-6890-3p, hsa-miR-4284, hsa-miR-21-5p, hsa-miR-548as-3p, hsa-miR-4503, hsa-miR-23a-5p, hsa-miR-650, hsa-miR-6742-3p, hsa-miR-1304-3p,
hsa-miR-6512-5p, hsa-miR-1343-3p, hsa-miR-548ap-3p, hsa-miR-6771-3p, hsa-miR-3675-3p, hsa-miR-7109-3p, hsa-miR-939-3p, hsa-miR-3190-5p, hsa-miR-4684-5p, hsa-miR-3654, hsa-miR-1243, hsa-miR-23b-5p, hsa-miR-6832-3p, hsa-miR-660-3p, hsa-miR-204-5p, hsa-miR-153-5p, hsa-miR-3926, hsa-miR-6852-5p, hsa-miR-24-3p, hsa-miR-3612, hsa-miR-6787-3p, hsa-miR-3688-3p, hsa-miR-4693-3p, hsa-miR-3121-5p
